Spleen-plasmacytoid Dendritic Cell
Homo sapiens, Enrichr library Tabula Sapiens

Set type: marker genes of a cell type
Resource: https://tabula-sapiens-portal.ds.czbiohub.org/

Genes (100):
- RPS16 (ribosomal protein S16)
- RPS11 (ribosomal protein S11)
- RPLP2 (ribosomal protein lateral stalk subunit P2)
- MT-CO3 (mitochondrially encoded cytochrome c oxidase III)
- ACTG1 (actin gamma 1)
- RPL30 (ribosomal protein L30)
- RPL18 (ribosomal protein L18)
- RPS3 (ribosomal protein S3)
- RPS25 (ribosomal protein S25)
- RPS20 (ribosomal protein S20)
- HSP90B1 (heat shock protein 90 beta family member 1)
- RPS15A (ribosomal protein S15a)
- RPL35A (ribosomal protein L35a)
- TXNDC5 (thioredoxin domain containing 5)
- S100A8 (S100 calcium binding protein A8)
- EIF1 (eukaryotic translation initiation factor 1)
- RPS4X (ribosomal protein S4 X-linked)
- RPL41 (ribosomal protein L41)
- RPS5 (ribosomal protein S5)
- TMSB10 (thymosin beta 10)
- RPS13 (ribosomal protein S13)
- HLA-DPA1 (major histocompatibility complex, class II, DP alpha 1)
- RPS19 (ribosomal protein S19)
- RPL26 (ribosomal protein L26)
- RPL37A (ribosomal protein L37a)
- MT-CO1 (mitochondrially encoded cytochrome c oxidase I)
- RACK1 (receptor for activated C kinase 1)
- MT-ND4 (mitochondrially encoded NADH dehydrogenase 4)
- MT-ND4L (mitochondrially encoded NADH 4L dehydrogenase)
- RPL7A (ribosomal protein L7a)
- FTH1 (ferritin heavy chain 1)
- RPS3A (ribosomal protein S3A)
- RPS24 (ribosomal protein S24)
- AREG (amphiregulin)
- MT-ATP6 (mitochondrially encoded ATP synthase 6)
- KLF2 (KLF transcription factor 2)
- RPS15 (ribosomal protein S15)
- HLA-DRA (major histocompatibility complex, class II, DR alpha)
- CST3 (cystatin C)
- RPL32 (ribosomal protein L32)
- PTMA (prothymosin alpha)
- RPL36 (ribosomal protein L36)
- H4C3 (H4 clustered histone 3)
- RPL12 (ribosomal protein L12)
- COTL1 (coactosin like F-actin binding protein 1)
- RPL19 (ribosomal protein L19)
- S100A9 (S100 calcium binding protein A9)
- EEF1A1 (eukaryotic translation elongation factor 1 alpha 1)
- MT-CO2 (mitochondrially encoded cytochrome c oxidase II)
- HMGB2 (high mobility group box 2)
- RPS28 (ribosomal protein S28)
- GAPDH (glyceraldehyde-3-phosphate dehydrogenase)
- RPS9 (ribosomal protein S9)
- FAU (FAU ubiquitin like and ribosomal protein S30 fusion)
- RPS27A (ribosomal protein S27a)
- FTL (ferritin light chain)
- MT-CYB (mitochondrially encoded cytochrome b)
- RPL39 (ribosomal protein L39)
- PFN1 (profilin 1)
- TPT1 (tumor protein, translationally-controlled 1)
- RPSA (ribosomal protein SA)
- RPL28 (ribosomal protein L28)
- RPL27A (ribosomal protein L27a)
- RPL37 (ribosomal protein L37)
- RPL10A (ribosomal protein L10a)
- H1-4 (H1.4 linker histone, cluster member)
- RPS6 (ribosomal protein S6)
- RPS27 (ribosomal protein S27)
- RPL6 (ribosomal protein L6)
- TUBA1B (tubulin alpha 1b)
- RPL15 (ribosomal protein L15)
- EEF2 (eukaryotic translation elongation factor 2)
- RPL5 (ribosomal protein L5)
- RPS7 (ribosomal protein S7)
- TMSB4X (thymosin beta 4 X-linked)
- JCHAIN (joining chain of multimeric IgA and IgM)
- RPL3 (ribosomal protein L3)
- RPL9 (ribosomal protein L9)
- CD74 (CD74 molecule)
- NACA (nascent polypeptide associated complex subunit alpha)
- RPS21 (ribosomal protein S21)
- RPS18 (ribosomal protein S18)
- RPL8 (ribosomal protein L8)
- RPL29 (ribosomal protein L29)
- RPS2 (ribosomal protein S2)
- RPLP1 (ribosomal protein lateral stalk subunit P1)
- RPL18A (ribosomal protein L18a)
- RPL13A (ribosomal protein L13a)
- RPS23 (ribosomal protein S23)
- RPL35 (ribosomal protein L35)
- RPS8 (ribosomal protein S8)
- RPLP0 (ribosomal protein lateral stalk subunit P0)
- RPL14 (ribosomal protein L14)
- VIM (vimentin)
- RPS14 (ribosomal protein S14)
- RPL11 (ribosomal protein L11)
- RPL34 (ribosomal protein L34)
- LYZ (lysozyme)
- B2M (beta-2-microglobulin)
- RPL21 (ribosomal protein L21)
